PMC6527683-41467 2019 9773 MOESM7 ESM.xlsx-Supplementary Dataset 4-Supplementary Dataset 4 Predicted Regulatory Effects Of Genes GW Lung R2 0 5 MASTL
Homo sapiens, Enrichr library Rummagene kinases

Study: PMC6527683
Set type: gene sets mined from supplementary tables of open-access papers
Resource: https://rummagene.com/

Genes (466):
NPPA, FLVCR2, EVI5, SP6, IL7R, ARL6IP4, SLC12A5, S1PR5, GRINA, JADE2, TSFM, MYO1C, DOC2A, CD28, MAPK3, BCAS1, LEF1, TNIP3, ZBTB8B, CATSPERZ, ZFP36L2, PLXNC1, RGS21, SANBR, CD80,
TIMMDC1, THSD7B, WWOX, CARD11, DPH5, IL20RA, VANGL2, NDNF, CTLA4, TTC34, ALPK2, CAMK2G, FCRL3, IQCB1, ITSN2, UPK2, GGA3, SLAMF7, CST6, RAVER2, MPV17L2, SMARCA4, RPL6, ADCY3, PXT1,
TRAF3, DRAP1, DYNLRB2, KLF2, AMN, ZPBP2, PHLDB1, CDK4, MANBA, RSPH3, SLC6A16, ABCB9, EXOC6, ASF1A, VDAC1, SP140, CACNA1S, CD200R1, ZNHIT3, PKIA, LPP, MADD, MYB, PITPNM2, IFITM3,
KLHDC7B, GSDMA, CYP27B1, PCDHB6, LRRC3C, TSGA10IP, ZFP36L1, IFI30, ANAPC1, KIAA1549, ILDR1, NPPB, NR1H3, RCOR1, PRDX5, ALCAM, MPHOSPH9, ZNF438, VEGFB, BCL10, PPM1F, RBM17, SPRY4, CDHR3, FGF1,
IFITM2, NIPAL1, FAM76B, GATA3, GPR65, BCL6, HOXA1, SLAMF1, CD5, PBXIP1, SLC34A1, SPI1, NLRC5, TNFRSF1A, CYP2R1, CD70, RUNX3, CD37, RAD51B, CD86, ATXN1, TP53INP1, TOP3B, SCNN1A, GDPD3,
C3, PDE4C, DOK6, DLEU7, TEAD2, DEXI, REL, CKS1B, SLC30A7, GLMN, TEC, OGFOD2, ADO, DDB2, UBE2D3, IKZF1, CISD2, FNDC1, ERG, SLC9B1, INSC, PTRH2, MXD3, SRSF3, ABI3BP,
TBX21, MYO19, EPS15L1, MAP3K14, BCL9L, KCTD13, ZC3HAV1L, DDX6, LRRC34, SPRED2, TCF7, SP110, TRIM71, TBKBP1, S1PR1, NDUFAF6, TRMT112, PTRHD1, CENPO, SBNO1, RAB3A, ACAD10, PLCB3, PRM2, RHOH,
EFEMP2, KRABD3, LCLAT1, CD226, RASA2, CTDSP2, SH2B3, FOSL1, PRM1, LDLR, HECTD4, FAM184A, LCK, RPL24, SHC1, MYBPC3, IRF5, ATXN2, PARP10, CHST12, MERTK, CD40, NDFIP1, NCAPH2, MYNN,
ARHGAP31, CTSH, EIF3B, TMEM87B, RPS6KA4, PCDHGC3, VCL, PHETA1, SOCS1, LIMK2, BATF, CUX2, KASH5, ARHGAP26, GRAP2, NR1D1, CALCA, HBS1L, LTBR, FOXP1, ALDH2, SART1, CCR4, BAD, CLCN6,
SLC9B2, TRAFD1, RMI2, ENTREP3, CXCR5, PHACTR2, FAM167B, TMEM94, PDE3B, PLEK, EIF1AD, ZNF365, RGS1, MTF2, POGLUT1, CLEC2D, AFF1, SPEF2, GRB7, TGFBR3, PPA2, CD48, NCOA5, SESN3, MTRFR,
KMT5A, ACTRT2, CD6, CMC1, SPATC1, RNFT1, MRM1, ETS1, KPNB1, FRMD6, RPS6KB1, STK38, CHRNA9, EFCAB3, LY86, NGRN, FCRL5, SAMD7, CALR3, ZNF532, ORMDL3, IRF8, TREH, LENEP, DAB2,
BRAP, ZBTB38, CXCR4, GOLGB1, RILPL2, TNFRSF25, JAZF1, ZNF697, RRAS2, CORO1A, CLTC, BSDC1, ARHGEF25, PFDN4, ITGB3, TNP2, GLB1, PCDHGA1, CSF2RB, ACP2, METTL1, PRR5L, TNFSF14, PTGER4, MAF,
ACTRT3, SPON1, ESRRA, YPEL1, PLEC, PYGO2, SYPL1, MCM9, ESPN, ALDOA, OLIG3, ZGPAT, ENTHD1, KIF11, CYP24A1, IQGAP1, GALC, ARHGAP27, PHGDH, DHRS11, CLEC16A, AGAP2, PVR, TNFRSF14, EPPK1,
SYDE2, BANF1, TET2, STAT4, ZMIZ1, GGNBP2, TENT4A, CACNA1I, UBASH3B, DARS1, KCP, HSD17B4, CBLB, LRRC31, AVIL, FLAD1, KCNH8, CD69, TUBD1, TBX6, EXTL2, OS9, VMP1, RGS14, RBM43,
NANS, RREB1, RND3, SENP7, ZBTB7B, TLCD3B, VCAM1, IL12A, IDE, CCNE2, B4GALNT1, IQCJ-SCHIP1, DDAH1, ZC3HAV1, ZPLD1, TAF3, JAK1, TM9SF2, NPEPPS, PSMC3, KCTD20, TXK, MRPS7, PRXL2B, PIK3R2,
CAVIN1, GNPDA1, ZNF746, TSEN54, ZBTB11, TRIB2, YPEL3, ACTN1, CD200R1L, SYF2, KEAP1, DIPK1A, PTPRK, BATF3, IL22RA2, TRIM14, IGSF23, RAPH1, CEP85L, NSL1, IL2RA, CCDC88B, LITAF, SLC25A19, SATB1,
NAMPT, DPY19L4, KCNK10, KIF21B, PLAU, STAT3, NCF4, TOX2, RPL5, EEF1AKMT3, FBXO48, PDE4A, LMAN2, GFI1, INTS8, MECOM, PSMA1, COPB1, RASGRF1, MAPK1, PHEX, PPP4C, PIGW, HAAO, ANP32B,
MIF4GD, NAA25, GNG2, RAPSN, DKKL1, NCOA1, SDK1, PCDHB15, PPP1R16B, EAF2, INAVA, SCO2, PTPN11, TSG101, MALT1, THRA, THEMIS, CXXC4, ELMO1, TYMP, AHI1, SP140L, CAPSL, LBH, MMEL1,
BACH2, HHEX, IL15RA, TRPM4, PLXNB2, EOMES, MAST3, TAGAP, SOX8, PUS10, GRB2, TMEM39A, LRRIQ4, IMPG2, IKZF3, TNFAIP8
